ClinVar Gene-Phenotype Associations
Organism: Homo sapiens
Source: Harmonizome
SNP-phenotype associations curated by ClinVar users from various sources

PNPT1 (Combined oxidative phosphorylation deficiency 13)
DIABLO (Deafness, autosomal dominant 64)
IRAK4 (IRAK4 deficiency)
COMP (Multiple epiphyseal dysplasia 1)
LAMB2 (Pierson syndrome)
SLCO1B1 (Rotor syndrome; Rotor syndrome (RT) is a benign, inherited liver disorder characterized by chronic, predominantly conjugated, nonhemolytic hyperbilirubinemia with normal liver histology. (Orphanet Rare Disease Ontology, Orphanet_3111))
WHRN (Deafness, autosomal recessive 31)
HEXB (Sandhoff disease, adult type)
TCIRG1 (Osteopetrosis autosomal recessive 1)
CASP10 (Autoimmune lymphoproliferative syndrome, type 2)
COL1A2 (Ehlers-Danlos syndrome, autosomal recessive, cardiac valvular form)
CBX2 (46,XY sex reversal, type 5)
NPC1 (NIEMANN-PICK DISEASE, TYPE C1, JUVENILE FORM)
HCFC1 (X-linked mental retardation 3)
VPS13B (Cohen syndrome; Cohen syndrome (CS) is a rare genetic developmental disorder characterized by microcephaly, characteristic facial features, hypotonia, non-progressive intellectual deficit, myopia and retinal dystrophy, neutropenia and truncal obesity. (Orphanet Rare Disease Ontology, Orphanet_193))
MLPH (Griscelli syndrome type 3)
FOXN1 (T-cell immunodeficiency, congenital alopecia and nail dystrophy)
TWNK (Mitochondrial DNA depletion syndrome 7 (hepatocerebral type))
NFIX (Sotos syndrome 2)
CFP (Properdin deficiency, X-linked)
PAX2 (Renal coloboma syndrome; Renal coloboma syndrome (RCS) is a genetic condition characterized by optic nerve dysplasia and renal hypodysplasia. (Orphanet Rare Disease Ontology, Orphanet_1475))
WAS (Thrombocytopenia, X-linked, intermittent)
DNMT1 (Cerebellar ataxia, deafness, and narcolepsy)
HADH (Deficiency of 3-hydroxyacyl-CoA dehydrogenase)
GJB6 (Deafness, autosomal dominant 3b)
APOB (Hypobetalipoproteinemia, familial, associated with apob32)
DPP6 (Ventricular fibrillation, paroxysmal familial, 2)
FHL1 (Myopathy, reducing body, X-linked, early-onset, severe)
ALS2 (Amyotrophic lateral sclerosis type 2; A type of ALS with juvenile onset caused_by mutation located_in alsin gene located_in chromosome 2. (Human Disease Ontology, DOID_0060194))
NHEJ1 (Severe combined immunodeficiency with microcephaly, growth retardation, and sensitivity to ionizing radiation)
